synpolydactyly
Homo sapiens, Rat Genome Database disease ontology annotations

A syndactyly characterized by an increased number of digits; often a result of a mutation in the HOXD13 gene.

Identifier: DOID:0060242
Synonyms: syndactyly type 2
Parent terms: is a syndactyly
Child terms with annotated genes: Synpolydactyly 2 (1); Synpolydactyly 1 (2)
Evidence codes: IAGP association of genotype and phenotype; ISS sequence or structural similarity

Genes annotated directly (4):
- CHST11 (carbohydrate sulfotransferase 11): IAGP from ClinVar
- HOXD12 (homeobox D12): IAGP from ClinVar PMID:25741868
- HOXD13 (homeobox D13): IAGP from ClinVar PMID:22233338; ISS from MouseDO
- IFT70B (intraflagellar transport 70B): IAGP from ClinVar PMID:25741868

Further genes annotated to more specific terms (2):
FBLN1, EVX2
